Organism: Mus musculus
Source: Mouse Genome Informatics, Mammalian Phenotype annotations of single-gene genotypes

Genes whose perturbation gives this phenotype (105):
- Trim37 (tripartite motif-containing 37): Trim37<Gt(RRO307)Byg>/Trim37<Gt(RRO307)Byg> PMID:27044324
- Ffar4 (free fatty acid receptor 4): Ffar4<tm1Gdds>/Ffar4<tm1Gdds> PMID:22343897
- Mc4r (melanocortin 4 receptor): Mc4r<tm1Lowl>/Mc4r<tm1Lowl> PMID:21906580; Mc4r<tm1Matsu>/Mc4r<tm1Matsu> PMID:31990961
- Ncoa3 (nuclear receptor coactivator 3): Ncoa3<tm1.1Bwo>/Ncoa3<tm1.1Bwo> PMID:20534466
- Mttp (microsomal triglyceride transfer protein): Mttp<tm1Sgy>/Mttp<+> PMID:9671739
- Gpr61 (G protein-coupled receptor 61): Gpr61<tm1Dgen>/Gpr61<tm1Dgen> PMID:21971119
- Sesn2 (sestrin 2): Sesn2<Gt(RRJ141)Byg>/Sesn2<Gt(RRJ141)Byg> PMID:22958918
- Ppargc1b (peroxisome proliferative activated receptor, gamma, coactivator 1 beta): Ppargc1b<tm1.1Rev>/Ppargc1b<tm1.1Rev> PMID:17360356; Ppargc1b<tm1Lowl>/Ppargc1b<tm1Lowl> PMID:17141629
- C2cd5 (C2 calcium-dependent domain containing 5): C2cd5<Gt(IST12020E4)Tigm>/C2cd5<Gt(IST12020E4)Tigm> PMID:29378832
- G6pc1 (glucose-6-phosphatase catalytic subunit 1): G6pc1<em1Jyc>/G6pc1<em1Jyc> PMID:33359667
- Nr0b2 (nuclear receptor subfamily 0, group B, member 2): Nr0b2<tm1Ddm>/Nr0b2<tm1Ddm> PMID:12062085
- Cebpa (CCAAT/enhancer binding protein alpha): Cebpa<tm5Nerl>/Cebpa<tm5Nerl> PMID:17290224
- Wdfy2 (WD repeat and FYVE domain containing 2): Wdfy2<tm1.1Wgz>/Wdfy2<tm1.1Wgz> PMID:32641353
- Mir122 (microRNA 122): Mir122<tm1.1Kgh>/Mir122<tm1.1Kgh> PMID:22820288; Mir122<tm1.1Apts>/Mir122<tm1.1Apts> PMID:22820290
- Dbi (diazepam binding inhibitor): Dbi<tm1Smdp>/Dbi<tm1Smdp> PMID:21106527; Dbi<tm1Smdp>/Dbi<tm1Smdp> PMID:24316079
- Abcg1 (ATP binding cassette subfamily G member 1): Abcg1<tm1Dgen>/Abcg1<tm1Dgen> PMID:16054053
- Gucy2c (guanylate cyclase 2c): Gucy2c<tm1Gar>/Gucy2c<tm1Gar> PMID:21865642
- Lep (leptin): Lep<ob>/Lep<ob> PMID:23864684; Lep<ob>/Lep<ob> PMID:11445560
- Lipa (lipase A, lysosomal acid type): Lipa<tm1Hodu>/Lipa<tm1Hodu> PMID:9700186
- Abhd5 (abhydrolase domain containing 5): Abhd5<tm1.1Rze>/Abhd5<tm1.1Rze> PMID:20023287
- Steap4 (STEAP family member 4): Steap4<tm1Dgen>/Steap4<tm1Dgen> PMID:17482547
- Slc25a13 (solute carrier family 25 (mitochondrial carrier, adenine nucleotide translocator), member 13): Slc25a13<tm1Lct>/Slc25a13<tm1Lct> PMID:17591776
- Fgf21 (fibroblast growth factor 21): Fgf21<tm1Emf>/Fgf21<tm1Emf> PMID:19819944
- Ldlr (low density lipoprotein receptor): Ldlr<tm1Her>/Ldlr<tm1Her> PMID:21690266; Ldlr<tm1Her>/Ldlr<tm1Her> PMID:17960025
- Akr1b7 (aldo-keto reductase family 1, member B7): Akr1b7<tm1.1Anm>/Akr1b7<tm1.1Anm> PMID:22851578
- C1qtnf1 (C1q and tumor necrosis factor related protein 1): C1qtnf1<tm1Lex>/C1qtnf1<tm1Lex> PMID:27555298
- Lcn2 (lipocalin 2): Lcn2<tm1Aade>/Lcn2<tm1Aade> PMID:20332347
- Chka (choline kinase alpha): Chka<Gt(XH252)Byg>/Chka<+> PMID:18029352
- Hrh1 (histamine receptor H1): Hrh1<tm1Wtn>/Hrh1<tm1Wtn> PMID:15331534
- C1qtnf9 (C1q and tumor necrosis factor related protein 9): C1qtnf9<tm1(KOMP)Vlcg>/C1qtnf9<tm1(KOMP)Vlcg> PMID:24473438
- Ercc1 (excision repair cross-complementing rodent repair deficiency, complementation group 1): Ercc1<tm1Jhjh>/Ercc1<tm1Jhjh> PMID:17183314
- Sirt3 (sirtuin 3): Sirt3<tm1.1Fwa>/Sirt3<tm1.1Fwa> PMID:21856199
- Fads2 (fatty acid desaturase 2): Fads2<tm1Mtna>/Fads2<tm1Mtna> PMID:19351970
- Pgrmc1 (progesterone receptor membrane component 1): Pgrmc1<em1Ejho>/Pgrmc1<em1Ejho> PMID:30356113
- Tm6sf2 (transmembrane 6 superfamily member 2): Tm6sf2<tm1a(KOMP)Wtsi>/Tm6sf2<tm1a(KOMP)Wtsi> PMID:27013658; Tm6sf2<tm1a(KOMP)Wtsi>/Tm6sf2<+> PMID:27013658
- Cyp27a1 (cytochrome P450, family 27, subfamily a, polypeptide 1): Cyp27a1<tm1Elt>/Cyp27a1<tm1Elt> PMID:11001949
- Fgl1 (fibrinogen-like protein 1): Fgl1<tm1Cuko>/Fgl1<tm1Cuko> PMID:23483972
- Ces1g (carboxylesterase 1G): Ces1g<tm1Reli>/Ces1g<tm1Reli> PMID:22806626
- Serpina12 (serine (or cysteine) peptidase inhibitor, clade A (alpha-1 antiproteinase, antitrypsin), member 12): Serpina12<tm1Jwada>/Serpina12<tm1Jwada> PMID:22837305; Serpina12<tm1Jwada>/Serpina12<+> PMID:22837305
- Rgn (regucalcin): Rgn<tm1Aish>/Y PMID:14975739
- Enho (energy homeostasis associated): Enho<tm1.1Butl>/Enho<tm1.1Butl> PMID:22318315; Enho<tm1.1Butl>/Enho<+> PMID:22318315
- Serac1 (serine active site containing 1): Serac1<em1Bcgen>/Serac1<em1Bcgen> PMID:35235340
- Adipoq (adiponectin, C1Q and collagen domain containing): Adipoq<tm1Far>/Adipoq<tm1Far> PMID:16595853
- Lpin2 (lipin 2): Lpin2<tm1Reue>/Lpin2<tm1Reue> PMID:22908270
- Ffar1 (free fatty acid receptor 1): Ffar1<tm1Dgen>/Ffar1<tm1Dgen> PMID:18678612
- Kmt2b (lysine (K)-specific methyltransferase 2B): Kmt2b<Gena263>/Kmt2b<+> PMID:23826075
- Lpin1 (lipin 1): Lpin1<fld>/Lpin1<fld> PMID:18669885
- Lmna (lamin A): Lmna<em1Fenz>/Lmna<+> PMID:36583724
- Pex1 (peroxisomal biogenesis factor 1): Pex1<tm1.1Hrw>/Pex1<tm1.1Hrw> PMID:31207289
- Gys2 (glycogen synthase 2): Gys2<tm1.1Arte>/Gys2<+> PMID:23990365; Gys2<tm1.1Arte>/Gys2<tm1.1Arte> PMID:23990365
- Adipor1 (adiponectin receptor 1): Adipor1<tm1Dgen>/Adipor1<tm1Dgen> PMID:17327425
- Agpat2 (1-acylglycerol-3-phosphate O-acyltransferase 2): Agpat2<tm1Garg>/Agpat2<tm1Garg> PMID:19187773
- Bscl2 (BSCL2 lipid droplet biogenesis associated, seipin): Bscl2<tm1.2Gliu>/Bscl2<tm1.2Gliu> PMID:21551454; Bscl2<tm1Geno>/Bscl2<tm1Geno> PMID:23680914
- Lrp6 (low density lipoprotein receptor-related protein 6): Lrp6<tm1Arma>/Lrp6<tm1Arma> PMID:24506864
- Prox1 (prospero homeobox 1): Prox1<tm1Gco>/Prox1<+> PMID:16170315
- Nlrp3 (NLR family, pyrin domain containing 3): Nlrp3<tm1Bhk>/Nlrp3<tm1Bhk> PMID:28939830
- Ralgapa1 (Ral GTPase activating protein, alpha subunit 1): Ralgapa1<tm1.1Schen>/Ralgapa1<tm1.1Schen> PMID:30989113
- Cd36 (CD36 molecule): Cd36<tm1Mfe>/Cd36<tm1Mfe> PMID:12923231
- Lepr (leptin receptor): Lepr<tm1Jke>/Lepr<tm1Jke> PMID:22326958; Lepr<tm1Jke>/Lepr<tm1Jke> PMID:25157166; Lepr<db-Nokl>/Lepr<db-Nokl> PMID:34390703; 2 more
- Opa3 (optic atrophy 3): Opa3<m1Votr>/Opa3<m1Votr> PMID:22869679
- Ncoa5 (nuclear receptor coactivator 5): Ncoa5<tm1Hxia>/Ncoa5<+> PMID:24332041
- Cpt1c (carnitine palmitoyltransferase 1c): Cpt1c<tm1Dhwu>/Cpt1c<tm1Dhwu> PMID:19224198
- Bmal1 (basic helix-loop-helix ARNT like 1): Bmal1<tm1.2Shbi>/Bmal1<tm1.2Shbi> PMID:21966465
- Gpr12 (G-protein coupled receptor 12): Gpr12<tm1Dgen>/Gpr12<tm1Dgen> PMID:16887097
- Lgals3 (lectin, galactose binding, soluble 3): Lgals3<tm1Ftl>/Lgals3<tm1Ftl> PMID:17029217
- Apoc1 (apolipoprotein C-I): Apoc1<tm1Lmh>/Apoc1<tm1Lmh> PMID:17053273
- Sirt7 (sirtuin 7): Sirt7<tm1Fwa>/Sirt7<tm1Fwa> PMID:24210820
- Hmgcs2 (3-hydroxy-3-methylglutaryl-Coenzyme A synthase 2): Hmgcs2<em1(IMPC)Tcp>/Hmgcs2<em1(IMPC)Tcp> PMID:35421611
- Nadk2 (NAD kinase 2, mitochondrial): Nadk2<tm1a(EUCOMM)Wtsi>/Nadk2<tm1a(EUCOMM)Wtsi> PMID:28923496
- Kbtbd2 (kelch repeat and BTB (POZ) domain containing 2): Kbtbd2<m1Btlr>/Kbtbd2<m1Btlr> PMID:27708159
- Prdx5 (peroxiredoxin 5): Prdx5<tm1Dsle>/Prdx5<tm1Dsle> PMID:29777756
- Egr1 (early growth response 1): Egr1<tm1Jmi>/Egr1<tm1Jmi> PMID:15940638
- Epm2a (epilepsy, progressive myoclonic epilepsy, type 2 gene alpha): Epm2a<tm1Kzy>/Epm2a<tm1Kzy> PMID:21493628
- Gramd1c (GRAM domain containing 1C): Gramd1c<tm1a(KOMP)Wtsi>/Gramd1c<tm1a(KOMP)Wtsi> PMID:38694206
- Iars1 (isoleucyl-tRNA synthetase 1): Iars1<em2Nsas>/Iars1<em2Nsas> PMID:37108118
- 3930402G23Rik (RIKEN cDNA 3930402G23 gene): 3930402G23Rik<em1.1Gonz>/3930402G23Rik<em1.1Gonz> PMID:35917881
- Acot12 (acyl-CoA thioesterase 12): Acot12<em1Holi>/Acot12<em1Holi> PMID:37150501
- Orm2 (orosomucoid 2): Orm2<em1Bcgen>/Orm2<em1Bcgen> PMID:36050503; Orm2<em1Bcgen>/Orm2<+> PMID:36050503
- Iigp1c (interferon inducible GTPase 1C): Iigp1c<M1Btlr>/Iigp1c<M1Btlr> PMID:35842425; Iigp1c<M1Btlr>/Iigp1c<+> PMID:35842425; Iigp1c<M2Btlr>/Iigp1c<M2Btlr> PMID:35842425; 2 more
- Bco2 (beta-carotene oxygenase 2): Bco2<tm1Dnp>/Bco2<tm1Dnp> PMID:21106934; Bco2<tm1Dnp>/Bco2<+> PMID:21106934
- Hsd3b7 (hydroxy-delta-5-steroid dehydrogenase, 3 beta- and steroid delta-isomerase 7): Hsd3b7<tm1Rus>/Hsd3b7<tm1Rus> PMID:17601774
- Hint2 (histidine triad nucleotide binding protein 2): Hint2<tm1.1Geno>/Hint2<tm1.1Geno> PMID:22961760
- Gprc6a (G protein-coupled receptor, family C, group 6, member A): Gprc6a<tm1Ldq>/Gprc6a<tm1Ldq> PMID:19050760
- Plin5 (perilipin 5): Plin5<tm1Tosu>/Plin5<tm1Tosu> PMID:22532565
- Mecp2 (methyl CpG binding protein 2): Mecp2<tm1.1Bird>/Y PMID:23892605; Mecp2<tm1.1Jae>/Y PMID:23892605
- Ces2a (carboxylesterase 2A): Ces2a<tm1(KOMP)Vlcg>/Ces2a<tm1(KOMP)Vlcg> PMID:37059417
- Lipi (lipase I): Lipi<lpd1>/Lipi<lpd1> PMID:9499429
- Hsd17b13 (hydroxysteroid (17-beta) dehydrogenase 13): Hsd17b13<tm1Lex>/Hsd17b13<tm1Lex> PMID:29401633
- Pnpla2 (patatin-like phospholipase domain containing 2): Pnpla2<tm1Rze>/Pnpla2<tm1Rze> PMID:16675698; Pnpla2<tm1Rze>/Pnpla2<tm1Rze> PMID:20023287
- Osmr (oncostatin M receptor): Osmr<tm1Mtan>/Osmr<tm1Mtan> PMID:24695736
- Pank1 (pantothenate kinase 1): Pank1<tm1.1Suja>/Pank1<tm1.1Suja> PMID:20559429
- Fhip2b (FHF complex subunit HOOK interacting protein 2B): Fhip2b<em1Wwan>/Fhip2b<em1Wwan> PMID:32289885
- Nr3c1 (nuclear receptor subfamily 3, group C, member 1): Nr3c1<Gt(ESKN92)Hgs>/Nr3c1<+> PMID:18697839
- Pex11a (peroxisomal biogenesis factor 11 alpha): Pex11a<tm1Itl>/Pex11a<tm1Itl> PMID:23169785
- Slc5a10 (solute carrier family 5 (sodium/glucose cotransporter), member 10): Slc5a10<tm1Csk>/Slc5a10<tm1Csk> PMID:23451068
- Il10 (interleukin 10): Il10<tm1Cgn>/Il10<tm1Cgn> PMID:16709607
- Pparg (peroxisome proliferator activated receptor gamma): Pparg<tm1Auw>/Pparg<tm1Auw> PMID:14603033; Pparg<tm1Lja>/Pparg<+> PMID:15716267
- Sidt2 (SID1 transmembrane family, member 2): Sidt2<tm1.1Hzha>/Sidt2<tm1.1Hzha> PMID:27233614
- Gna11 (guanine nucleotide binding protein, alpha 11): Gna11<tm1Soff>/Gna11<tm1Soff> PMID:21357625
- Cdkal1 (CDK5 regulatory subunit associated protein 1-like 1): Cdkal1<Gt(6062)Tgen>/Cdkal1<Gt(6062)Tgen> PMID:23173044
- Foxa2 (forkhead box A2): Foxa2<tm1Dnl>/Foxa2<+> PMID:15616563
- Pnpla3 (patatin-like phospholipase domain containing 3): Pnpla3<tm1.1Hobb>/Pnpla3<tm1.1Hobb> PMID:24917523; Pnpla3<tm2.1Hobb>/Pnpla3<+> PMID:24917523; Pnpla3<tm2.1Hobb>/Pnpla3<tm2.1Hobb> PMID:24917523
- Nr1h4 (nuclear receptor subfamily 1, group H, member 4): Nr1h4<tm1Gonz>/Nr1h4<tm1Gonz> PMID:11030617; Nr1h4<tm1.1Mbj>/Nr1h4<tm1.1Mbj> PMID:23700488
- Prlh (prolactin releasing hormone): Prlh<tm1Taon>/Prlh<tm1Taon> PMID:19033670
- 2010003K11Rik (RIKEN cDNA 2010003K11 gene): 2010003K11Rik<em1Cya>/2010003K11Rik<em1Cya> PMID:35093589

Phenotype: increased liver triglyceride level
greater concentration of naturally occurring esters of three fatty acids and glycerol in the liver; triglycerides are widespread in adipose tissue, commonly circulate in the blood in the form of lipoproteins, and are involved in the process of bidirectional transference of adipose fat and blood glucose with the liver
Identifier: MP:0009355
Synonyms: increased hepatic triglyceride level
Parent terms: is a increased triglyceride level; is a abnormal liver triglyceride level
